Gene list: PMC4557935-pone.0137461.s002.xlsx-Targets Of Up-Regulated miRNAs-Unnamed 4
Species: Homo sapiens
Database: Enrichr library Rummagene signatures
Study: PMC4557935
Set type: gene sets mined from supplementary tables of open-access papers
Resource: https://rummagene.com/

Labelled up (19):
ACTB, CALU, CSDE1, DNAJA2, DYNLL2, EIF4A2, ELF2, ELOC, GNB1, H2AZ1, H3-3A, H3-5, HNRNPU, JPT1, LRRFIP1, OLFM1, PXN, TSC22D3, VAPA
